Chronic eosinophilic leukemia
Homo sapiens, DisGeNET, all sources

UMLS: C0346421
Class: Neoplastic Process

Score 0.3 or more (2):
PDGFRA, FIP1L1

Score below 0.1, mostly text-mined (40):
- PDGFRB (platelet derived growth factor receptor beta)
- IL5 (interleukin 5)
- JAK2 (Janus kinase 2)
- KIT (KIT proto-oncogene, receptor tyrosine kinase)
- CEL (carboxyl ester lipase)
- ABL1 (ABL proto-oncogene 1, non-receptor tyrosine kinase)
- BCR (BCR activator of RhoGEF and GTPase)
- FGFR1 (fibroblast growth factor receptor 1)
- IL5RA (interleukin 5 receptor subunit alpha)
- STAT5B (signal transducer and activator of transcription 5B)
- RRAGA (Ras related GTP binding A)
- CASP3 (caspase 3)
- CX3CR1 (C-X3-C motif chemokine receptor 1)
- ETV6 (ETS variant transcription factor 6)
- FCER2 (Fc epsilon receptor II)
- CBLIF (cobalamin binding intrinsic factor)
- IFNG (interferon gamma)
- MPL (MPL proto-oncogene, thrombopoietin receptor)
- MT-CO2 (mitochondrially encoded cytochrome c oxidase II)
- NELL2 (neural EGFL like 2)
- NOS2 (nitric oxide synthase 2)
- OSM (oncostatin M)
- PCM1 (pericentriolar material 1)
- PTEN (phosphatase and tensin homolog)
- CCL25 (C-C motif chemokine ligand 25)
- SELP (selectin P)
- STAT3 (signal transducer and activator of transcription 3)
- STAT5A (signal transducer and activator of transcription 5A)
- TGFB2 (transforming growth factor beta 2)
- PIAS1 (protein inhibitor of activated STAT 1)
- IL18R1 (interleukin 18 receptor 1)
- NRP2 (neuropilin 2)
- GCC2 (GRIP and coiled-coil domain containing 2)
- EBI3 (Epstein-Barr virus induced 3)
- GPR160 (G protein-coupled receptor 160)
- SIGLEC8 (sialic acid binding Ig like lectin 8)
- CDK5RAP2 (CDK5 regulatory subunit associated protein 2)
- P2RY12 (purinergic receptor P2Y12)
- CCDC88C (coiled-coil and HOOK domain protein 88C)
- VN1R17P (vomeronasal 1 receptor 17 pseudogene)
